Organism: Mus musculus
Source: Rat Genome Database disease ontology annotations
Evidence codes: EXP inferred from experiment; IEP expression pattern; IMP mutant phenotype; ISO sequence orthology

Genes annotated directly (169):
- Abcb11: ISO PMID:15853769
- Abcb1b: ISO PMID:8104413
- Adsl: ISO PMID:2937404
- Afp: ISO from CTD PMID:24012840
- Agps: ISO PMID:7407223
- Alas2 (aminolevulinic acid synthase 2, erythroid): ISO from CTD PMID:11420682
- Apoa4: ISO from CTD PMID:11420682
- Apoc2: ISO from CTD PMID:11420682
- Arid1a: disease progression, IMP PMID:26569409
- Arrb2: ISO PMID:21167192
- Atp7a: ISO from CTD PMID:23792645
- Atp7b: ISO from CTD PMID:23792645
- Bak1: ISO from CTD PMID:28100771
- Bbc3 (BCL2 binding component 3): ISO from CTD PMID:28100771
- Bcl2: ISO from CTD PMID:10426811
- Bcl2l1: IMP PMID:22414765; ISO from CTD PMID:10426811
- Birc5 (baculoviral IAP repeat-containing 5): ISO PMID:18246794
- Cad (carbamoyl-phosphate synthetase 2, aspartate transcarbamylase, and dihydroorotase): ISO PMID:13618893
- Ccl20: ISO from CTD PMID:30603057
- Ccnb1: ISO PMID:17342310
- Ccnd1: ISO PMID:17055752; ISO from CTD PMID:28100771
- Ccndbp1: ISO from CTD PMID:16501603
- Ccng1: IMP PMID:27982046
- Ccng2: IMP PMID:27982046
- Cd40lg: IMP PMID:19035311
- Cd63: ISO from CTD PMID:11420682
- Cdh1: ISO from CTD PMID:20118494
- Cdkn1a: ISO PMID:8640740
- Cdkn1b: disease progression, ISO PMID:19533683
- Cdkn1c: ISO PMID:26606000; ISO PMID:3965145 | disease progression, ISO PMID:19533683
- Cops5: ISO PMID:26606000
- Cp: ISO from CTD PMID:23792645
- Cps1: severity, ISO PMID:3387993
- Ctnnb1: ISO from CTD PMID:11280770
- Cxcl9: ISO from CTD PMID:11420682
- Cyp1a1: ISO PMID:22687991
- Cyp1a2: ISO from CTD PMID:11376689
- Cyp2a4: EXP from CTD PMID:11420682
- Cyp2c29: EXP from CTD PMID:11420682
- Cyp2e1: ISO from CTD PMID:18056438
- Cyp2f2: EXP from CTD PMID:11420682
- Cyp3a16: EXP from CTD PMID:11420682
- Dhodh: ISO PMID:6331524
- Dtymk: ISO PMID:6244089
- Eno2: ISO from CTD PMID:2910524
- Ephx1: ISO PMID:7260898
- Esr1: ISO from CTD PMID:35044086
- F12 (coagulation factor XII (Hageman factor)): ISO from CTD PMID:11420682
- Fas: ISO from CTD PMID:30737368
- Foxm1: ISO from CTD PMID:15082532
- Gjb1: ISO PMID:1336494; ISO from CTD PMID:18308698
- Gjb2: ISO PMID:1336494
- Glul: ISO from CTD PMID:20118494
- Grp: ISO from CTD PMID:2910524
- Gstp1: ISO PMID:12016164; ISO from CTD PMID:20188851; ISO PMID:3965145
- H19: ISO from CTD PMID:11420682; ISO PMID:15352122
- Hat1: ISO PMID:17182829
- Hgf: ISO from CTD PMID:11896611
- Hras: ISO from CTD PMID:20118494
- Htr2c: ISO PMID:17258772
- Igf2: treatment, ISO PMID:22425635
- Igf2r: ISO PMID:15057872; ISO PMID:9652747
- Ikbkg: ISO from CTD PMID:30737368
- Il6: ISO from CTD PMID:26297436 | disease progression, IEP PMID:26569409
- Insr: disease progression, ISO PMID:15520221
- Jak2: ISO from CTD PMID:28100771
- Kat6a: ISO PMID:17083329
- Kdr: ISO from CTD PMID:11956651
- Kras: ISO from CTD PMID:8603461 | disease progression, ISO PMID:19533683
- Map2k1: ISO PMID:15520221
- Mapk1: ISO from CTD PMID:28100771
- Mapk3: ISO from CTD PMID:28100771
- Met: ISO from CTD PMID:11956651
- Mfge8: ISO from CTD PMID:11420682
- Mir10a: ISO from CTD PMID:21035526
- Mir125a (microRNA 125a): ISO from CTD PMID:21035526
- Mir145a: ISO from CTD PMID:21035526
- Mir151: EXP from CTD PMID:21035526
- Mir18: ISO from CTD PMID:21035526
- Mir181c: ISO from CTD PMID:21035526
- Mir181d: ISO from CTD PMID:21035526
- Mir183 (microRNA 183): ISO from CTD PMID:21035526
- Mir186: ISO from CTD PMID:21035526
- Mir193a: IEP PMID:30165047
- Mir195a: ISO from CTD PMID:21035526
- Mir196b: ISO from CTD PMID:21035526
- Mir200b: ISO from CTD PMID:21035526
- Mir206 (microRNA 206): ISO from CTD PMID:21035526
- Mir207: EXP from CTD PMID:21035526
- Mir212: ISO from CTD PMID:21035526
- Mir221 (microRNA 221): ISO from CTD PMID:21035526
- Mir26a-1: ISO from CTD PMID:21035526
- Mir26b: ISO from CTD PMID:21035526
- Mir292: EXP from CTD PMID:21035526
- Mir301: ISO from CTD PMID:21035526
- Mir30a: ISO from CTD PMID:21035526
- Mir30b: ISO from CTD PMID:21035526
- Mir30d: ISO from CTD PMID:21035526
- Mir30e: ISO from CTD PMID:21035526
- Mir324: ISO from CTD PMID:21035526
- Mir331: ISO from CTD PMID:21035526
- Mir335: ISO from CTD PMID:21035526
- Mir338: ISO from CTD PMID:21035526
- Mir339: ISO from CTD PMID:21035526
- Mir340 (microRNA 340): ISO from CTD PMID:21035526
- Mir34a: ISO from CTD PMID:21035526
- Mir350: EXP from CTD PMID:21035526
- Mir383: ISO from CTD PMID:21035526
- Mir409: ISO from CTD PMID:21035526
- Mir429: ISO from CTD PMID:21035526
- Mir483: ISO from CTD PMID:21035526
- Mir505 (microRNA 505): ISO from CTD PMID:21035526
- Mir539: ISO from CTD PMID:21035526
- Mir598: ISO from CTD PMID:21035526
- Mir652: ISO from CTD PMID:21035526
- Mir671: ISO from CTD PMID:21035526
- Mir708: ISO from CTD PMID:21035526
- Mir760: ISO from CTD PMID:21035526
- Mir872: EXP from CTD PMID:21035526
- Mir92b: ISO from CTD PMID:21035526
- Mir98: ISO from CTD PMID:21035526
- Mir99b (microRNA 99b): ISO from CTD PMID:21035526
- Mirlet7b: ISO from CTD PMID:21035526
- Mirlet7d: ISO from CTD PMID:21035526
- Mirlet7e: ISO from CTD PMID:21035526
- Mirlet7i (microRNA let7i): ISO from CTD PMID:21035526
- Mmp2: ISO PMID:19528495; ISO PMID:19539802; ISO from CTD PMID:30603057
- Mmp9: ISO PMID:19528495; ISO PMID:19539802
- Mpeg1: ISO from CTD PMID:11420682
- Myc (Myc proto-oncogene, bHLH transcription factor): ISO from CTD PMID:11280770; ISO PMID:3335218
- Nos2: ISO PMID:10383909
- Notch1: ISO PMID:18942116
- Nqo1: ISO PMID:27867096
- Nr1h4 (nuclear receptor subfamily 1, group H, member 4): susceptibility, IMP PMID:17283114
- Nr1i3: ISO from CTD PMID:17172636
- Nras: ISO PMID:16286660
- Pemt: ISO PMID:7929120
- Plcl1: disease progression, ISO PMID:19533683
- Pml (promyelocytic leukemia): ISO from CTD PMID:20377131
- Ppat: ISO from CTD PMID:761203
- Ppp2ca: ISO PMID:2562181
- Prdx1: ISO from CTD PMID:27517622
- Ptgr1 (prostaglandin reductase 1): ISO PMID:24853774
- Rad51: ISO PMID:17219426
- Rb1: ISO from CTD PMID:17854601
- Rbmy (RNA binding motif protein, Y chromosome): EXP from CTD PMID:22073224
- Rgn: ISO from CTD PMID:11420682
- Rida: ISO PMID:12939504
- Rras2: ISO from CTD PMID:21147764
- Rrm1: ISO PMID:15224347
- Rxra: ISO PMID:17786350
- Slc31a1: ISO from CTD PMID:23792645
- Slc7a5: ISO PMID:17498859
- Snx27: ISO from CTD PMID:36029209
- Socs1 (suppressor of cytokine signaling 1): ISO from CTD PMID:15197228
- Sox4: ISO from CTD PMID:21147764
- Spp1: ISO from CTD PMID:11420682
- Sqle: ISO from CTD PMID:11420682
- Stat3: ISO from CTD PMID:26297436
- Syt13: treatment, ISO PMID:20840848
- Tek: ISO from CTD PMID:11956651
- Tgfa: ISO PMID:16734725; ISO from CTD PMID:9079223
- Tgfb1: ISO from CTD PMID:28100771
- Tk1: ISO from CTD PMID:11420682
- Tnf: ISO from CTD PMID:28100771 | disease progression, IEP PMID:26569409 | treatment, ISO PMID:9063767
- Trp53 (transformation related protein 53): EXP from CTD PMID:28100771; ISO from CTD PMID:10626228
- Tsc22d1 (TSC22 domain family, member 1): ISO from CTD PMID:15833021
- Vim: ISO PMID:19199359
- Xdh: ISO PMID:3460692

Disease: Experimental Liver Neoplasms
Experimentally induced tumors of the LIVER.
Identifier: DOID:9001586
Synonyms: experimental hepatoma; Experimental Hepatomas; Experimental Liver Neoplasm; Morris Hepatoma; Novikoff hepatoma
Parent terms: is a Experimental Neoplasms; is a Liver Neoplasms
